Clitoral hypoplasia
Homo sapiens, DisGeNET, all sources

UMLS: C1844527
Class: Finding

Score 0.1 to 0.3 (30):
CDC6, DVL1, DVL3, FZD2, SNHG14, NDN, ROR2, ORC1, ORC4, SNRPN, WNT5A, MKRN3, CDC45, HERC2, MKRN3-AS1, RAB3GAP1, RAB18, ORC6, NPAP1, RAB3GAP2, GMNN, MAGEL2, PORCN, CDT1, TBC1D20,
B3GLCT, PWAR1, SNORD115-1, PWRN1, SNORD116-1
